Set: subdural empyema
Species: Homo sapiens
Database: Harmonizome dataset DISEASES Text-mining Gene-Disease Association Evidence Scores
Set type: disease
Association: gene-disease associations from automated text-mining of biomedical literature
Measurement: association by text-mining

Genes (9):
- PGBD1 (piggyBac transposable element derived 1)
- CYP4V2 (cytochrome P450 family 4 subfamily V member 2)
- CRP (C-reactive protein)
- FOSB (FosB proto-oncogene, AP-1 transcription factor subunit)
- EZR (ezrin)
- MPIG6B (megakaryocyte and platelet inhibitory receptor G6b)
- FLNA (filamin A)
- MUC5B (mucin 5B, oligomeric mucus/gel-forming)
- CDKN2A (cyclin dependent kinase inhibitor 2A)
